GO term: regulation of ventricular cardiac muscle cell membrane repolarization
Species: Danio rerio
Database: Gene Ontology annotations
Description: Any process that modulates the establishment or extent of a membrane potential in the polarizing direction towards the resting potential in a ventricular cardiomyocyte.
Identifier: GO:0060307
Synonyms: regulation of ventricular cardiac muscle cell repolarization; regulation of ventricular cardiomyocyte membrane repolarization
Parent terms: is a regulation of cardiac muscle cell membrane repolarization
Regulates: regulates ventricular cardiac muscle cell membrane repolarization
Child terms with annotated genes: regulation of membrane repolarization during ventricular cardiac muscle cell action potential (1)
Aspect: biological process
Evidence codes: IBA biological aspect of ancestor

Genes annotated directly (1):
- kcne4 (potassium voltage-gated channel subfamily E regulatory subunit 4): involved in, IBA

Further genes annotated to more specific terms (1):
- rnf207b (ring finger protein 207b)
